Gene list: Woodhouse-Sakati syndrome ORPHA:3464
Species: Homo sapiens
Database: Enrichr library Orphanet Augmented 2021
Set type: genes associated with a disease
Resource: http://www.orphadata.org/

Genes (101):
GUF1, MYSM1, WDR36, HAUS6, CFAP97, PIKFYVE, RBM12B, WRN, BTAF1, UBR5, ASCC3, TRMT13, ZGRF1, NAA25, GTF3C3, POLR2B, PUM2, HEATR1, TASOR, PTAR1, ALKBH8, CAND1, ZNF138, ABCE1, LRPPRC,
ETAA1, CTDSPL2, XPO4, NUP205, PRP4K, SCAF8, USP34, CNOT1, ZBTB24, WAPL, CARNMT1, ZNF770, RBM12, TRMT11, SMARCA5, ANAPC1, DHX15, RANBP2, ZNF644, RBAK, PAXBP1, UBA6, SPAST, RIF1, ZZZ3,
ZNF92, CEP120, MTREX, USP45, ZMYM1, BCLAF1, RBM26, CEP57, CEP192, XPO1, NAA15, RBM27, ICE1, MATR3, TCERG1, PMS1, G2E3, WDR75, PARG, PRPF40A, OTUD6B, RTTN, YTHDC2, PDS5A, DCAF17,
TOPBP1, USP24, TAF2, U2SURP, ZNF678, AQR, MAP3K7, NCBP1, LARS1, ICE2, ZNF280C, CPSF6, RFX7, AASDH, LRRC40, ZMYM4, EDRF1, RNGTT, NUP153, INTS2, ZNF510, SDAD1, SMARCAD1, TTC21B, MIB1,
FANCM
